GO term: cleavage furrow
Species: Danio rerio
Database: Gene Ontology annotations
Description: The cleavage furrow is a plasma membrane invagination at the cell division site. The cleavage furrow begins as a shallow groove and eventually deepens to divide the cytoplasm.
Identifier: GO:0032154
Parent terms: is a plasma membrane region; part of cell division site
Aspect: cellular component
Evidence codes: EXP inferred from experiment; IBA biological aspect of ancestor; IDA direct assay; IEA electronic annotation; ISS sequence or structural similarity

Genes annotated directly (7):
- rhoac (ras homolog gene family, member Ac): is active in, IBA
- stambpa (STAM binding protein a): is active in, IBA | located in, IEA
- rab11fip4a (RAB11 family interacting protein 4 (class II) a): is active in, IBA | located in, ISS; IEA
- kif23 (kinesin family member 23): located in, IDA PMID:18313658
- buc (bucky ball): located in, EXP PMID:26253407; IEA
- rab11fip4b (RAB11 family interacting protein 4 (class II) b): is active in, IBA | located in, ISS; IEA
- rab11fip3 (RAB11 family interacting protein 3 (class II)): is active in, IBA | located in, ISS; IEA

Genes annotated directly: located in, IEA (17):
- fsd1 (fibronectin type III and SPRY domain containing 1)
- hmcn1 (hemicentin 1)
- pkn1a (protein kinase N1a)
- pkn1b (protein kinase N1b)
- pkn2a (protein kinase N2a)
- pkn2b (protein kinase N2b)
- pkn3 (protein kinase N3)
- ppp1cc (protein phosphatase 1, catalytic subunit, gamma isozyme)
- pstpip1a (proline-serine-threonine phosphatase interacting protein 1a)
- rab21 (RAB21, member RAS oncogene family)
- septin15 (septin 15)
- septin2 (septin 2)
- septin7b (septin 7b)
- si:ch211-203d1.3 (si:ch211-203d1.3)
- ssh1a (slingshot protein phosphatase 1a)
- ssh1b (slingshot protein phosphatase 1b)
- zgc:63587 (zgc:63587)

Genes annotated directly: located in, ISS; IEA (5):
ankrd45, cep55l, mastl, plcd3a, spire1a
